Organism: Homo sapiens
Source: SignatureDB (Staudt laboratory)

Genes (60):
- ADH1B
- ADIPOQ
- AKR1C2
- APP
- AQP1
- ARAP3
- CAV1
- CAV2
- CD93
- COL5A3
- CXCL12
- CYYR1
- DAAM2
- DLC1
- ECSCR
- EGFL7
- EHD2
- ADGRL4
- ERG
- FABP4
- GHR
- ADGRF5
- GRB10
- GULP1
- HOXD8
- IGFBP5
- ITGA6
- ITGA9
- KDR
- LAMB1
- LAPTM4B
- LEPR
- MMRN2
- MTUS1
- NR2F2
- PALMD
- PCDH18
- PECAM1
- PLA2G2A
- PLIN1
- PROCR
- PRRG1
- PTPRB
- RASL12
- RBP4
- RHOJ
- ROBO4
- SAA1
- SEMA4C
- SHANK3
- SORBS1
- SPARCL1
- SPON1
- SPRY1
- SRPX
- TEK
- TFPI
- TM4SF1
- TNXB
- VWF

Gene set: STROMAL 2 DLBCL SURVIVAL PREDICTOR
